# ZNF860 (zinc finger protein 860)

Organism: Homo sapiens
Source: ChEA3 tissue library, innate immunity
Content: genes co-expressed with the factor in samples of this tissue

Co-expressed genes (300):
CD19 RP4-809F4.1 RP11-130L8.3 PTCD2 IGHV4-31 RP11-758G22.2 TNFRSF13B MYL10 RP11-23J18.1 IGHJ3 RPL7P6 METTL21EP RP11-244E17.1 PPP1R2P1 ZNF461 GTF2IP11 DUX4L46 NLRC5 PTPRCAP BLK LA16C-17H1.3 SLC35F4 C6orf163 ADGRF3 AC009237.8
SPIN3 PPIAP16 PRDM9 ZNF80 CPNE5 TRIM46 IGLV1-47 RP11-99A14.1 TM4SF18 IGLV1-44 IGKV3-15 TANGO6 C4orf17 IGLC2 HPR RP11-280O24.3 TMEM256P2 RP11-173E2.1 GAPDHP25 ZNF573 IGHV3-11 PSORS1C1 RP11-777J24.1 TRAV18 RP5-892G5.2
AC141272.1 RP11-118H4.1 RP11-775L16.1 RP11-760D2.12 AC009945.4 OR1S1 CTD-2195M18.2 OR5D14 CIMIP2C CTD-3233P19.7 OR4K17 MTCO2P3 OR2X1P AC016694.2 RP11-70K10.2 HMGN2P30 OR52M1 NDUFA5P3 AC010086.1 RPS27P22 HLA-Z SLC25A15P3 RP11-526K21.2 RP11-106D4.3 ZNF705B
NACAP7 CLK3P2 ALOX12P2 EVX1 RP11-263C24.3 CYMP ZNF29P DUX4L16 NDUFB4P8 GTF2IP6 POM121L6P RP11-777F6.3 RP11-322D14.1 RP11-562A8.1 RP11-157F20.1 RPSAP43 ZDHHC20P4 HMGB1P45 COQ10A KRTAP5-4 C6orf58 KRT8P3 RNF138P1 WDR87 FMR1NB
TAS2R43 POM121L14P AC008746.5 HMGB3P20 CIAPIN1P RP11-403I13.10 RP11-49K24.5 RPL31P52 KLKP1 AC019181.3 POU5F1P4 RP11-883G10.1 TLCD4-RWDD3 RP11-430H12.2 RP11-361M10.3 TAS1R3 AC006946.12 GTF2IP2 DMBT1 TUFMP1 RP11-460N20.4 CTA-351J1.1 FDPSP6 RP11-532F6.2 NIPSNAP3B
HOXA4 SIRT5 CDC40 ZKSCAN3 RP11-723O4.3 POM121L7P ATP8A2P3 RP11-458D21.5 RP11-401E9.3 HNF4G RP11-344P13.3 SNRPGP5 RP11-364L4.1 RP11-65E22.2 RNF207 PLN RP11-792A8.3 RP11-116B19.2 CAPN13 ASLP1 SERPINA2 RP11-479O9.3 GTSF1L MRPS18BP2 NDUFA5P11
RP11-641C17.3 OR7E102P ELMO2P1 RP11-180P8.5 RP11-708L7.9 RP11-639F1.3 RPL34P22 RHOQP1 RP11-349G13.3 RP11-624D20.1 OSTCP8 RP11-536P16.5 RP11-1006G14.3 RP11-763B22.11 CBLL2 MAGEA8 FRMD8P1 IGHM DQX1 AC008427.2 COX6CP17 ILDR1 RBPJP6 RP11-417N10.3 BDP1P
RP11-239C9.1 TMC1 AC092610.12 RP11-298C3.2 RP1-300I2.2 TMEM225 SLC36A3 AC068134.10 IGLJ3 CC2D2B DUSP18 UBA52P5 RP11-248J23.7 AC006539.2 KRT72 CENPCP1 AC069063.2 RPS16P5 MRPL49P1 OFD1P17 RPL35AP21 HMGN2P31 ZNF571 CTD-2562G15.2 RP11-54F2.1
ATP5PDP4 CHRNG RP11-392O18.2 PCDHA10 HYAL4 RP11-1275J23.3 OCLM IGHV3-48 DCAF11 DYDC2 SLAMF6 SRPK3 RASSF9 MRAP ODCP AC012513.4 RP11-234N17.1 RP11-137N23.1 RPA1 RP11-244J10.1 TDRD15 FDPSP3 C20orf204 RPL7AP8 LRRC14B
LL0XNC01-221F2.2 CCNYL2 ATG9B FCRL2 SMARCE1P5 ATP2C2 RP11-486M3.3 CNN2P9 RPS3AP33 PKHD1 RPL12P8 POTEH FLG2 ZNF123P CTD-2651B20.5 FOXS1 LINGO4 FAM153A RP1-278E11.3 HNRNPMP1 BPIFC PPIAP20 IGHJ2 CALHM1 RP11-10L12.2
TRAF2 RP1-140J1.4 KRT8P15 SHLD1 IGHV3-23 OR13I1P AC016582.2 ZNF19 EIF5AP2 RP11-6L6.2 WFDC8 GRK6P1 IGKV4-1 RP11-152C15.1 AC069513.1 CRACR2B IGHV1OR15-1 RP11-294C11.4 IGHV4-34 CELA3B SETP3 NAPSA ZNF814 AC093838.4 STKLD1
TAF9BP1 NICN1 RPL23AP74 RP11-134K13.2 RP11-544A12.5 RP11-290L7.5 RP11-359H3.1 MCM5 CTD-3035D6.1 RPS26P47 CTD-2062A1.2 POLG2 CGA MPV17L2 ADAMTS7P4 TBCK RP11-355O1.7 TRAJ60 PCED1B ANKRD34A AC005281.1 RFTN1P1 RIMBP2 AC104978.1 ELOCP28
